Organism: Rattus norvegicus
Source: Gene Ontology annotations
Aspect: molecular function
Evidence codes: IBA biological aspect of ancestor; IDA direct assay; IEA electronic annotation; ISO sequence orthology; ISS sequence or structural similarity

Genes annotated directly (1):
- Gclm: enables, IDA PMID:16137247; IEA; ISS; IBA; 1 more

GO term: glutamate-cysteine ligase catalytic subunit binding
Binding to the catalytic subunit of glutamate-cysteine ligase.
Identifier: GO:0035226
Parent terms: is a enzyme binding
